Organism: Rattus norvegicus
Source: Gene Ontology annotations
Aspect: biological process
Evidence codes: ISO sequence orthology; ISS sequence or structural similarity

Genes annotated directly (1):
- Plaat3 (phospholipase A and acyltransferase 3): involved in, ISS; ISO

Further genes annotated to more specific terms (24):
Sirt1, Inhbe, Sack1a, Klf7, Parp1, Mir103a2, Sorl1, Mir138-1, Mir143, Ccdc18, Nr1h4, Trpm4, Sh3pxd2b, Mir138-2, Nsrp1, Ghrl, Mir103a1, Pparg, Prkaa1, Akt2, Lmna, Lpl, Pou4f2, Spi1

GO term: regulation of adipose tissue development
Any process that modulates the frequency, rate or extent of adipose tissue development.
Identifier: GO:1904177
Parent terms: is a regulation of developmental process
Regulates: regulates adipose tissue development
Child terms with annotated genes: negative regulation of adipose tissue development (9); positive regulation of adipose tissue development (16)
